# PD231635

Organism: Homo sapiens
Source: Probes & Drugs

Targets (4):
- HPGD (15-hydroxyprostaglandin dehydrogenase): biochemical pActivity 4.65
- ALDH1A1 (aldehyde dehydrogenase 1 family member A1): biochemical pActivity 4.55
- KDM4E (lysine demethylase 4E): biochemical pActivity 4.55
- HSD17B10 (hydroxysteroid 17-beta dehydrogenase 10): biochemical pActivity 4.85
